PMC2258184-gb-2007-8-11-r240-S6.xls-down Regulated EB To BL-Symbol
Homo sapiens, Enrichr library Rummagene signatures

Study: PMC2258184
Set type: gene sets mined from supplementary tables of open-access papers
Resource: https://rummagene.com/

Labelled down (135):
MSX2 RAB20 NECAB1 ABI2 PLCB1 TMEM185A SFRP2 L1TD1 NEK2 ZIC2 TFAP2A TFAP2C MESP1 HMGCS1 PTPN5 RCSD1 TET1 HEY1 DPCD HHIPL2 TRAF5 CA14 HAPLN1 HMGCR CACNA2D3
SIX4 MSX1 DLX2 WSB1 GADD45G ESRP1 GABRB3 HECW2 F11R ITGA9 CERS4 LARP7 CRABP2 FUBP1 FAM13A WNT5A PPP4R2 MBD2 GCNT2 POU5F1 POU5F1B MICAL1 NANOGP8 MXI1 VEGFA
NFXL1 PHLDA1 BOC COL9A3 RFX7 KIF5C FDFT1 SLCO2A1 SLC36A4 CLDN23 PSAT1 NPY1R PDE7A BMP4 TPD52 PCOLCE2 HS3ST3A1 APLNR CDH3 ARRDC3 GABRP CDH11 ANKRD37 CFC1B B3GNT7
OTX2 STC1 KHDRBS3 RGS13 CD200 LIX1 IL17RD NTS TMEFF1 SOX9 PTK7 NANOGP1 PTCH1 VANGL2 P3H2 CFC1 TWIST1 SALL4 STARD4 SLC16A1 NANOG SORL1 DUSP6 GRIP2 ISL1
KIFC2 NAMPT CTSV LIPG MSANTD3-TMEFF1 GPC4 KLF8 TNNT1 NRG1 CORO2A EDNRB INPP4A DYNC1I1 GAL TAFA5 ALPK2 ST3GAL6 NMU ETV1 BNIP3 ZC2HC1A SALL1 CD1D LRATD2 CTSL
AP1S2 BEND5 IRS1 PTPRG LRRFIP1 PXYLP1 EIF4E3 FZD10 PPL KIF26A
